# Autophagy - animal

Organism: Gallus gallus
Source: miEAA, KEGG mature

microRNAs (2):
gga-miR-130a-3p gga-miR-16-5p
